# cellular response to unfolded protein (GO:0034620)

Organism: Caenorhabditis elegans
Source: WormEnrichr library GO Biological Process GeneRIF Predicted zscore
Set type: genes predicted for the term from their co-expression with genes already linked to it

Genes (200):
aat-5, abts-3, ace-2, acy-3, adt-2, aex-3, aldo-1, alh-3, ampd-1, apa-2, asb-2, atgp-1, azin-1, B0198.3, bam-2, bar-1, blmp-1, C14H10.3, C26D10.6, C34F6.10, cah-3, camt-1, catp-7, cdh-1, ceh-18,
cor-1, cpna-1, cpna-5, daf-5, dapk-1, deb-1, dep-1, dhcr-24, dlk-1, dnbp-1, dpf-1, dre-1, eat-6, eef-1A.2, egl-10, egl-15, egl-19, egl-44, egl-8, eps-8, esyt-2, exc-5, exc-7, F07A11.4, F09B12.3,
F14B8.5, F21D12.3, F28C1.3, F32B5.6, F32B5.7, F43B10.1, F45D3.2, F46G10.2, F47G3.1, F53B3.6, fbxl-4, fdgt-1, frm-3, fut-8, gas-1, gei-1, gfrl-1, glt-1, glt-4, gon-1, got-1.2, gpd-2, H10E21.5, H11E01.3, haf-4,
haf-9, hda-4, hif-1, hir-1, hlb-1, ifb-2, ilcr-1, inx-1, inx-13, inx-16, itx-1, jph-1, K05F1.6, kcc-2, kin-1, kin-2, kin-29, klc-2, klp-4, lec-3, let-805, lev-10, lfe-2, lgc-39, lim-9,
lin-14, lin-18, lin-2, lin-59, madf-9, maph-1.1, math-26, mca-3, mef-2, mgl-2, mlk-1, mpz-1, mrp-1, myrf-1, ncr-1, ncs-2, ncx-1, ncx-2, nep-11, nep-2, nep-21, nep-22, nhl-1, nhr-45, nhx-4,
nkb-1, nkb-3, nlg-1, nrx-1, oac-46, pamn-1, pan-1, pat-12, pat-2, pat-4, pde-4, pde-6, pes-7, pgm-2, pitp-1, plc-1, ptp-1, ptp-3, R07E3.1, rhgf-1, rig-3, rig-6, rpy-1, rskn-2, saeg-1,
sdha-1, shn-1, slo-1, slo-2, snf-3, soc-2, spv-1, srlf-32, srr-4, sup-37, syg-1, T04B8.5, T12A7.2, T13H5.1, T21B6.3, T23F2.2, T28D6.4, tax-6, tmc-1, tmem-24, tom-1, tpa-1, tps-1, trak-1, tub-2,
ucr-2.2, unc-103, unc-13, unc-14, unc-18, unc-36, unc-44, unc-49, unc-53, unc-73, unc-79, unc-82, unc-83, unc-9, vab-19, vha-20, wdr-62, xbx-5, Y54F10AM.8, Y64G10A.7, Y70G10A.3, ZC190.4, zfh-2, ZK470.2, zoo-1
